Organism: Candida albicans SC5314
Source: Candida Genome Database phenotype annotations

Genes whose perturbation gives this phenotype (1):
- SSK1 (mitogen-activated protein kinase kinase kinase): null, homozygous diploid, classical genetics PMID:39715274

Phenotype: osmotic stress resistance: normal (sodium chloride)
Parent terms: is a osmotic stress resistance: normal
